Sirt1 (sirtuin 1)
Mus musculus, ChIP-Atlas target genes

Method: ChIP-seq peaks within 1 kb of the transcription start site, averaged over public experiments; at most 1,000 genes are listed

Genes ranked by mean peak score (1000):
Asmt, Hjurp, A730008H23Rik, Sspn, Yme1l1, Mastl, Bub1, H1f2, Ttk, H3c15, H3c14, Kbtbd6, Mms22l, Ppwd1, Cenpk, Cdc7, Ndc80, Cmc2, Cenpn, Sgo1, Parpbp, Nup37, Rad54b, Zfpl1, Cdca5,
Polq, Gins3, Kctd9, Cdca2, Mis12, Derl2, Diaph3, Iqgap3, Depdc1a, Espl1, Kif18b, Sfi1, Mad2l1, Trip13, Brd9, Rrm1, Kif20a, Brd8, H3c8, Gmnn, Ttf2, Cep57, Shc1, Cks1b, E2f3,
Rfc4, Rhno1, Foxm1, Vps26b, Ncapd3, Incenp, Fam110a, Rrm2, Msh5, Sart3, Iscu, Birc5, Mettl4, Neil3, Cdca8, Airim, Nbr1, Ltn1, Brca1, Hinfp, Cep128, Upf3a, Stil, Sass6, Brip1,
Cenpf, Fam76b, Snrnp25, Kif2c, Xrcc2, Lrrc49, Zwilch, Rpl4, Mki67, Shcbp1, Tbc1d31, Nudt2, Kif24, Ncapd2, Mrpl51, Cmss1, Haspin, Ctnna3, H2ax, Prcp, Ddias, Mis18a, Mtfr2, Mybl2, Hikeshi,
Ahctf1, Usp5, Cdca3, Vars1, D17H6S56E-5, Palb2, Dctn5, Cd2bp2, Mcph1, Pclaf, Mcm3, Poc1a, Mns1, Snrnp48, Crybg1, Kif23, Blm, Ing2, Ticrr, Clspn, Exosc6, 1700066M21Rik, H2az1, Rmi2, Ccdc15,
Ube2s, Cenpu, Bahcc1, Gins2, Msmo1, Nolc1, Atad5, Btbd10, Prkdc, Mcm4, Topbp1, Dlgap5, Traip, Plk1, Rpn2, Mroh8, Ckap5, Tedc1, Cenph, Haus6, Rcc1, Aunip, Mtf2, Timeless, Uhrf1,
Siah1b, Tmem258, Fen1, Nemp1, Nol8, Cenpp, Lrr1, Smc6, Gen1, Mars2, Abhd10, Racgap1, Brca2, Rrs1, Tyw1, Matcap2, Arhgap11a, Prc1, Mbd4, Ift122, Cse1l, Cdk1, Pxmp2, Pole, Setd5,
Spdl1, Zfp367, Psmc3ip, Ppp1r16a, Pdk4, Mybl1, Wdr62, Pcnt, H4c1, Gnb1l, H2bc12, H2ac12, Depdc1b, Bard1, Chlsn, Ugp2, Siva1, Anapc11, Alyref, Med18, Gle1, Lsm2, Mzt1, Bora, Ptrhd1,
Cenpo, Alg8, Rtel1, Shmt1, Wdhd1, Socs4, H3c1, Slf1, 2210408I21Rik, Ncapg2, Haus5, Lin9, Ttc41, Hsp90b1, Dcp2, Inip, Zgrf1, Larp7, Ncaph, Ube2c, Kif13b, Stn1, Depdc5, Ccnb2, Casp8ap2,
Rtkn2, Saxo6, Ipo11, Ybx2, H1f5, Mnd1, Fam90a1b, Apoo, Nxt1, Clasp1, Map4k1, Eif3k, Ect2, Fbxo48, Asb1, Kif22, Kif20b, Ctcf, Sars2, Mrps12, Anln, Hnrnpul1, Tra2b, Recql, Golt1b,
Tnks, Cep295, Xrcc4, Tmem167, Cep152, Tpd52l2, Rad50, Aurkb, Rapgef6, Pole3, Nudcd3, Net1, 4933430I17Rik, Fanca, Dbr1, AW549877, Tra2a, Slc31a1, Fkbp15, Ubxn6, Hdgfl2, Syne2, Ndc1, Tmem267, Zfp689,
H2bc11, H2ac11, Tatdn3, Nsl1, Mthfd1, Tmed5, Ccdc18, Suv39h1, Pou2f1, Kifc5b, Calu, Rps20, Hmgb2, Recql4, Lrrc14, Kifc1, Tial1, Aspm, Nadk2, Atad2, 9430015G10Rik, Kat7, Srgap2, Fam72a, Ttc32,
Rfc3, Toe1, Mutyh, Gins4, D030056L22Rik, Utp3, Elof1, Ctc1, Rsl1d1, Troap, Pmf1, Rad1, Brix1, Ppih, Txn2, Rab5c, Lsm1, Bag4, Hspa14, Cdnf, Oscp1, Pcna, Hmgb1, Cdkn2d, Rexo5,
Eri2, Knl1, Pole4, Zfp101, Ift27, Fancc, Msh6, Rnf141, Katnal2, Ankle1, Nup133, Zfp180, Iws1, Rpa2, Morc2a, Asf1b, Magoh, Cenpt, Mamstr, Lig1, Cox8a, Timm50, Cep135, Stk35, Alg10,
Cdc25c, Zc3hav1, Vmn2r4, C2cd5, Rpl3, Ywhae, Spc25, Smc2, Ythdf1, Msh2, Tti1, Srpra, Rprd1b, Foxred1, Hmgxb4, Ccm2, Stag1, Atf7ip2, Plaa, Xrcc6, Desi1, Ranbp3, Ubald2, Ncapg, Ier5,
Zfp653, Tcerg1, Zswim9, Cyb5a, Ppp1r7, Pask, Sf3b5, Gxylt1, Atl3, Rbm6, Ckap2l, Fkbp5, Wrap53, Axdnd1, Tcof1, Fbxl19, Akip1, Zcwpw1, Ccdc34, Nsun6, Rfc2, Patl1, Kpnb1, Unkl, Slc25a40,
Nme7, Dbf4, Blzf1, Uaca, Esyt1, Mis18bp1, Shmt2, Erfe, Pim1, Kif15, 1110059G10Rik, Fadd, Pdia4, Nfatc2ip, Ncln, Slc37a2, Gtse1, Zfp688, Mxd3, Arf2, Ublcp1, Kifap3, Cdkn3, Xpo5, Polh,
Hmbs, Tube1, Fam229b, Scfd2, Esco2, Adss, Zfp91, Lpxn, Faim, Znhit3, Clcc1, Srsf1, Primpol, Casp3, BC052040, Lsm5, Smc4, Trp53, Hnrnpa3, Trmt2a, Ranbp1, Xrcc1, Wee1, Lin52, Aldh6a1,
Gmeb2, Ehmt1, Exosc2, Tcf19, H2bc22, H2ac22, Cchcr1, Klf11, Ift80, Asxl1, Ppil1, Opa3, Ints3, Mmaa, Lnpk, Rab8a, Cks2, Stap2, Mpnd, Top1, Zfp1001, Wdr45b, Ythdf3, Rfx2, Nudcd1,
Eny2, Cetn3, Prelid3b, Sdk1, Lbr, Cep192, Ttll5, Erg28, Mtap, Dclre1b, Ap4b1, Ran, Med9, Pnkd, Sack1d, Aamp, Faap24, Stt3a, Rpusd1, Lrrc51, Chtf18, P4hb, Cdc25a, Prpf40a, Arl6ip6,
Pias1, Tfb1m, Vps35, Orc6, Nup107, Dhx36, Haus4, Ttll4, Fancl, Abcb6, Rnaseh2b, Dhx15, Oip5, Nusap1, Ppil4, Knstrn, Ubap2, Pdzd11, Kif4, Stat1, Ramac, Zfp472, Suz12, Serpinb6a, Ripk1,
Mtrr, Fastkd3, Nubp1, Dux, A430005L14Rik, Mdc1, Mtbp, Mrpl13, Stmn1, Myc, Zfp639, Megf9, Pom121, Tpm3, Ppat, Paics, Cdkn2a, Cyp46a1, Chaf1b, Tmem170, Klhl25, Ralgapb, Ap2b1, Rpusd2, Dck,
Potefam3b, Prcc, Pigm, Mto1, Hat1, Azin1, Ndufs8, Mlec, Tmem126b, Ost4, D3Ertd751e, Pitpnb, Ifrd2, Eri1, Ptpn4, Fignl1, Ercc6l2, Cntrl, Kxd1, Txndc11, Cdt1, Cc2d1a, Brme1, Smyd4, Rpa1,
Cep72, Umad1, Rpa3, Mcm7, Ap4m1, Btbd8, Atr, 1700065D16Rik, Chmp7, Whr1, Dxo, Hexim1, Tuba1b, Slc9a5, Fhod1, Map3k14, Mettl18, Hnrnpa0, Fdft1, BC055324, Nucleolin, Uchl5, Ro60, Vrk2, Adarb1,
Ark2n, Kif18a, Ate1, H2bc15, H2ac15, Commd9, Ccdc150, Sec11a, Nutf2, Ccdc138, Ppp2r5a, Map3k3, Ddx11, Tmx1, Potefam3a, Tmem129, Tacc3, Laptm4b, Sgo2a, Nans, Ice2, Wdpcp, Mdh1, Potefam3e, Mospd2,
Fancb, Nasp, Ung, Cherp, Khsrp, Dnajb1, Pdss1, Spsb3, Nubp2, Mcm6, Tpx2, Hsf2, Ndufb8, Hnrnpa2b1, Cds2, Cbx3, Zfp39, Tbccd1, Paqr4, Mageb3, Dnajb11, Ctdspl2, Zfp1007, Ubl5, Fbxl12,
Nup214, Pgp, Idi1, Exo1, Tcte3, Dynlt2a2, Ermardl1, Dynlt2a3, Dnajc4, Trim27, Gtpbp10, Pold3, Kif5b, Utp23, Mpdu1, Cox20, Cdk5rap2, Rad9a, Zw10, Serbp1, Wdr90, Ube3a, Usp37, Cnot9, Arhgap19,
Matn3, Zwint, Cxcl10, Map3k7, E2f7, Pdzd8, Gtpbp1, Slx4ip, Mkks, Tmem87a, Ganc, Cep112, Leprot, Arid3b, Tsga10, Nid2, H2az2, Fnip1, Ipo9, Fam135a, Atp5mc1, Dhrs7b, Wdr89, Twnk, Tmpo,
Mrpl43, Oard1, Nfya, Slc25a14, Cox7c, Cenpe, Alms1, Fanci, Zfp268, Haus1, Aga, Setd3, Ier5l, Cbfa2t2, Pkn3, Hexim2, Aaas, Edc3, Nudc, Nabp2, Trp53bp2, Rbm8a, Asxl2, Slc25a10, Slc35b2,
Ints7, Dtl, E2f1, Cenpw, Metrn, Spata31e2, Rbks, Babam2, Yipf5, Tcea1, Sf3a2, Plekhj1, Atp5mf, Rhbdd1, Poln, Haus3, Ttll9, Rps3a1, Hmgb3, Lss, Rps27l, Ccnk, Sapcd2, Ccnb1, Utp4,
Derpc, Chtf8, Rasal2, Atf6, Xpo4, Rps6ka5, Mex3c, Top3a, Smcr8, Manf, Xpc, Ubr7, Lsm3, Gon7, Gm20604, Tmem43, Chchd4, Shq1, Cep70, Tmem63b, Mrpl14, Prim2, Mrnip, Mre11a, Ankrd49,
Ermard, Rpl11, Gtf2b, Appl1, Meaf6, Usf3, Tpp2, Hnrnpm, Tuba1c, Tdp2, Rcbtb1, Pidd1, Acot13, Zfp62, Rer1, Morn1, H2-Q9, H2-Q7, Nufip1, Gpalpp1, Eif2s2, E4f1, Terf1, Ska3, Mrpl57,
Trmo, Pds5b, Tmub2, Prpf4, Cdc26, 2310057M21Rik, Ccdc126, Canx, Lrp12, Ebag9, Znrd2, Tmod3, Micu1, Cnot3, Zfand4, Tdrkh, Tfb2m, Focad, Cnst, Rfx1, Zbtb49, Lyar, 9430038I01Rik, Setdb2, Gm45935,
Ell, Cab39l, Dclre1c, Ccsap, Nek2, U2af1, Klhl24, Lsm8, Cdc42se2, Arl6ip1, Slc25a28, Ss18, Tmed3, Tmco1, Dcaf7, Jade1, Yeats4, Ptbp3, Ddx39b, Rab11b, Ppp4r3b, Anapc15, Zmym1, Zfp383, Tfdp2,
Btg1, Isy1, Emc7, Tbc1d10a, Slc25a27, Cyp39a1, Ccnf, Stard6, Selenoh, Plekhg2, 4930503L19Rik, Rad18, Dynlt1f, Dynlt1c, Ube2t, Zc3h8, Dek, Cdca7, Srp54c, Srp54b, H4c14, Zfp984, Eif1ad, Banf1, Ckap2,
Ywhah, Atf7ip, Lsm14b, Cstf3, Tdp1, Slbp, Med4, Srsf3, Pgk1, Osbp, Sqle, Rnf168, Ube2q1, Gprc5c, Smc1a, Ribc1, H2ac19, H2ac18, Dzip3, Cip2a, Usp1, Wdr4, Scaf11, Cct5, Atpsckmt,
Cenps, Tm9sf1, Sfr1, Sdf2l1, Polr2a, Pole2, Ankrd54, Vrk1, Upf2, Smg5, Shoc2, Etv6, Bbip1, Tmtc4, Syce2, Atp5po, Tmtc3, Cep290, Mtr, B230219D22Rik, 1110004F10Rik, Ipo5, Txndc16, Gpr137c, Cblb,
Zcchc7, Trip4, Trappc1, Nup58, Cntrob, Plekha1, Mlh1, Epm2aip1, Zfp706, Utp20, Spc24, Rbp7, Imp3, H3c7, Nop58, Pms2, Aimp2, Kpna2, Zbed4, Fancm, Dars1, Psmg2, Cep76, Ago3, Tmem237,
Stard4, Coa7, Ppp4r4, Etf1, L3mbtl2, Rspry1, Psme3ip1, Psmd12, Notch1, Glce, Fam111a, Alg14, Ermardl2, Ikbip, Apaf1, Ccdc85c, Slf2, Tm2d2, Mrps31, Mef2b, Adam9, Nup205, Traf7, Tmem60, Phtf2,
Luc7l2, Sumo1, Rfwd3, Trappc2b, Pdia6, Cep55, Cdk2ap2, Hltf, Zfp600, Yaf2, Gpbp1l1, Clk4, BC049762, Zfp712, Immt, Hook1, Zfp982, Naa16, Etaa1, Pcx, Dph5, Cntln, Zfyve27, Trim33, Ift140
